Phenotype: dry hair
Species: Mus musculus
Database: Mouse Genome Informatics, Mammalian Phenotype annotations of single-gene genotypes
Description: hair characterized by the lack of natural or normal moisture
Identifier: MP:0014053
Parent terms: is a abnormal hair texture

Genes whose perturbation gives this phenotype (1):
- Cidea (cell death-inducing DNA fragmentation factor, alpha subunit-like effector A): Cidea<tm1Pli>/Cidea<tm1Pli> PMID:24636991
